Organism: Homo sapiens
Source: Harmonizome dataset GeneRIF Biological Term Annotations
Set type: biological term
Association: gene-biological term associations from literature-supported statements describing functions of genes
Measurement: association by literature curation

Genes (9):
FECH, ALB, ABCB6, IDO1, CTH, APP, SLC25A11, FMR1, MPO

Gene set: porphyrin
